# Tetratricopeptide repeat-containing domain

Organism: Saccharomyces cerevisiae
Source: YeastEnrichr library InterPro Domains 2019
Set type: genes whose proteins contain a domain or belong to a family

Genes (25):
- CDC27 (anaphase promoting complex subunit CDC27)
- PPT1 (protein serine/threonine phosphatase)
- SRP72 (signal recognition particle subunit SRP72)
- CPR7 (peptidylprolyl isomerase CPR7)
- CTR9 (Ctr9p)
- CDC23 (anaphase promoting complex subunit CDC23)
- PEX5 (Pex5p)
- SKI3 (SKI complex subunit tetratricopeptide repeat protein SKI3)
- TOM70 (protein channel TOM70)
- CNS1 (HSP70/90 family co-chaperone CNS1)
- DIA2 (DNA-binding SCF ubiquitin ligase subunit DIA2)
- RPN7 (proteasome regulatory particle lid subunit RPN7)
- CPR6 (peptidylprolyl isomerase CPR6)
- CHS6 (Chs6p)
- TFC4 (transcription factor TFIIIC subunit TFC4)
- TOM71 (protein channel TOM71)
- SGT2 (Sgt2p)
- STI1 (Hsp90 cochaperone STI1)
- CLF1 (Clf1p)
- TAH1 (Tah1p)
- CYC8 (transcription regulator CYC8)
- PRP6 (U4/U6-U5 snRNP complex subunit PRP6)
- EMW1 (tetratricopeptide repeat-containing protein EMW1)
- SWA2 (auxilin-like protein SWA2)
- CDC16 (anaphase promoting complex subunit CDC16)
